Organism: Homo sapiens
Source: Harmonizome dataset Pathway Commons Protein-Protein Interactions
Set type: interacting protein
Association: protein-protein associations from low-throughput or high-throughput protein-protein interaction data
Measurement: association by data aggregation

Genes (345):
AASS, ABCB7, ACIN1, ACOT8, ACSL3, ACTL6A, AFF4, AFG3L2, AHCTF1, AKAP8, AKAP8L, ALDH18A1, ALDH1B1, ANAPC1, ANAPC2, ANAPC5, ARAF, ARF4, ARHGEF2, ARL1, ASS1, ATP1A1, ATP2A2, ATP5F1C, ATP5MF,
BAG2, BCR, C1QBP, CCN1, CCNC, CCT2, CCT3, CCT4, CCT5, CCT6A, CCT8, CD247, CDC23, CDIPT, CDK1, CDK19, CDK8, CDKN2A, CEPT1, CHD4, CHD9, CHTF18, CMSS1, COPG1, COPG2,
CSE1L, CTSB, DDB1, DDX1, DDX20, DDX21, DDX31, DDX39B, DDX3X, DDX50, DDX52, DHX15, DIMT1, DNAJA1, DNAJA2, DNAJA3, DNAJB6, DNALI1, DNM2, DPM1, DYNC1H1, EEF1A1, EEF1G, EEF2, EFTUD2,
EGLN1, EIF3E, EIF3I, EIF4A1, EIF4ENIF1, ELAVL1, ELL2, ELP1, EP400, ERCC3, ETFA, FANCD2, FBL, FBXW7, FBXW8, GANAB, GCDH, GCN1, GTF2I, GTF3C1, GTF3C2, GTF3C3, GTF3C4, H2BC13, HACL2,
HADHB, HASPIN, HCFC1, HDAC1, HDAC2, HDAC6, HELLS, HIGD1A, HIPK4, HNF4A, HNRNPA0, HNRNPF, HNRNPK, HNRNPM, HSPA1L, HSPA9, HSPB1, HSPD1, HSPH1, HUWE1, IDH3A, IDH3B, IDH3G, IGF2BP1, IGF2BP2,
IPO13, IPO4, IPO7, IPO9, IQGAP2, IQGAP3, IRAK1, IRS4, ISG15, KDM6A, KPNA2, KPNA4, KPNB1, LBR, LMNA, LONP1, LPCAT1, LRPPRC, LUC7L3, MAPKAP1, MARS1, MAX, MCM7, MED1, MED10,
MED11, MED12, MED13, MED13L, MED14, MED15, MED16, MED17, MED18, MED19, MED20, MED21, MED22, MED23, MED24, MED25, MED26, MED27, MED28, MED29, MED30, MED31, MED4, MED6, MED7,
MED8, MED9, MMS19, MOGS, MRPS22, MRPS34, MSH2, MSH3, MSH6, MYBBP1A, MYC, MYO5C, MYO9A, MYO9B, NANOG, NDUFA5, NDUFA8, NDUFS1, NDUFS2, NDUFS3, NEK9, NOC4L, NOL8, NOLC1, NONO,
NOP56, NOP58, NPM1, NRF1, NUCLEOLIN, NUMA1, NUP133, NUP153, NUP188, OAT, P4HA1, PCBP1, PELO, PFKP, PLK1, PLOD3, PNN, POLD1, POLE, POLR2A, POLR2B, POLR2C, POLR2D, POLR2E, POLR2F,
POLR2G, POLR2H, POLR2I, POLR2J, POLR2L, POU5F1, PPIG, PPP1CA, PPP6C, PPT1, PRKDC, PRP4K, PRPF6, PSMA1, PSMA2, PSMA3, PSMA4, PSMA5, PSMA7, PSMB1, PSMB3, PSMB4, PSMB5, PSMC1, PSMC2,
PSMC3, PSMC4, PSMC6, PSMD2, PSMD3, PSMD4, PSME4, PTBP1, PTGES2, PTPN14, RAF1, RANBP2, RANGAP1, RBBP4, RBM39, RFC2, RFC3, RFC5, RNGTT, RNH1, RNPS1, RPAP2, RPN1, RPN2, RPP30,
RSL1D1, RUVBL1, RUVBL2, SARS1, SEC61A1, SFXN2, SHOC2, SKP1, SLC25A1, SLC25A11, SLC25A12, SLC25A13, SLIT2, SMARCA5, SMARCC1, SMC2, SMC4, SMN2, SNRNP200, SNRPD1, SOX2, SPTLC1, SQOR, SQSTM1, SRSF3,
SSR4, SUCLG1, SUMO1, SUMO2, TARDBP, TCOF1, TCP1, TECR, TERF1, TERF2, TMPO, TOP1, TOP2A, TRABD, TRIM28, TRMT1L, TRRAP, TTC27, TTN, TUBA4A, TUBG1, TUBGCP2, U2SURP, UBC, UBE3C,
UBR2, UBR5, UBTF, USP10, WDR77, XPO1, XPO5, XPOT, XRCC5, XRCC6, XRN1, YME1L1, YTHDF2, YWHAB, YWHAE, YWHAQ, ZBTB16, ZBTB9, ZCCHC10, ZNF121

Gene list: ZNF281
zinc finger protein 281.  (NCBI Entrez Gene Database, 23528)
Link: http://www.ncbi.nlm.nih.gov/gene/23528
